NONHSAG040447
Homo sapiens, miEAA, NPInter mature

microRNAs (2):
- hsa-miR-370-3p
- hsa-miR-493-5p
